# atrial cardiac muscle tissue morphogenesis

Organism: Danio rerio
Source: FishEnrichr library Phenotype GeneRIF
Set type: genes linked to the term through PubMed papers that mention both

Genes (14):
atoh8 cyp26a1 cyp26c1 gata4 grem2b grk3 grk5 nkx2-5 pdlim7 popdc2 rhoua si:busm1-153o2.2 tal1 tbx5a
